Organism: Homo sapiens
Source: Alliance of Genome Resources disease annotations
Evidence codes: IAGP association of genotype and phenotype; IEA electronic annotation

Associated genes (3):
- PNPLA6 (patatin like domain 6, lysophospholipase): implicated via orthology, IEA based on sws (Dme)
- PNPLA7 (patatin like domain 7, lysophospholipase): implicated via orthology, IEA based on sws (Dme)
- RNF216 (ring finger protein 216): implicated, IAGP

Disease: Gordon Holmes syndrome
An inherited metabolic disorder characterized by progressive cognitive decline, dementia, hypogonadotropic hypogonadism, and variable movement disorders resulting from disordered ubiquitination that has material basis in homozygous or compound heterozygous mutation in the RNF216 gene on chromosome 7p22.1.
Identifier: DOID:0111587
Synonyms: CAHH; cerebellar ataxia and hypogonadotropic hypogonadism; cerebellar ataxia-hypogonadism syndrome; deficiency of luteinizing hormone-releasing hormone with ataxia; GDHS; LHRH deficiency and ataxia
Parent terms: is a autosomal recessive disease; is a cerebellar ataxia; is a hypogonadotropic hypogonadism; is a inherited metabolic disorder
